# smooth muscle adaptation

Organism: Homo sapiens
Source: Harmonizome dataset GO Biological Process Annotations 2015
Set type: biological process

Any process in which smooth muscle adapts, with consequent modifications to structural and/or functional phenotypes, in response to a stimulus. Stimuli include contractile activity, loading conditions, substrate supply, and environmental factors. These adaptive events occur in both muscle fibers and associated structures (motoneurons and capillaries), and they involve alterations in regulatory mechanisms, contractile properties and metabolic capacities. (Gene Ontology, GO_0014805)

Genes (4):
- CYBA (cytochrome b-245 alpha chain)
- HMOX1 (heme oxygenase 1)
- IL1B (interleukin 1 beta)
- NOS3 (nitric oxide synthase 3)

Link: http://amigo.geneontology.org/amigo/term/GO:0014805
